Organism: Candida dubliniensis CD36
Source: Gene Ontology annotations
Aspect: molecular function
Evidence codes: IEA electronic annotation

Genes annotated directly (1):
- CD36_22490 (phosphatidylinositol-3-/phosphoinositide 5-phosphatase): enables, IEA

GO term: inositol-1,4,5-trisphosphate 5-phosphatase activity
Catalysis of the reaction: 1D-myo-inositol 1,4,5-trisphosphate + H2O = 1D-myo-inositol 1,4-bisphosphate + phosphate.
Identifier: GO:0052658
Parent terms: is a inositol-polyphosphate 5-phosphatase activity
